# autosomal recessive intellectual developmental disorder 75

Organism: Danio rerio
Source: Alliance of Genome Resources disease annotations
Evidence codes: IEA electronic annotation

An autosomal recessive intellectual developmental disorder that is characterized by global developmental delay apparent from infancy or early childhood and moderate to profoundly impaired intellectual development and that has material basis in homozygous mutation in the PIDD1 gene on chromosome 11p15.

Associated genes (1):
- pidd1 (p53-induced death domain protein 1): implicated via orthology, IEA based on PIDD1 (Hsa)

Identifier: DOID:0081234
Synonyms: Intellectual Developmental Disorder, Autosomal Recessive 75, with Neuropsychiatric Features and Variant Lissencephaly; MRT75; PIDD1-ASSOCIATED NEURODEVELOPMENTAL DISORDER; PIDD1-related condition; PIDD1-related disorder
Parent terms: is a lissencephaly; is a autosomal recessive intellectual developmental disorder
